GO term: positive regulation of telomere maintenance in response to DNA damage
Species: Homo sapiens
Database: Gene Ontology annotations
Description: Any process that activates or increases the frequency, rate or extent of telomere maintenance in response to DNA damage.
Identifier: GO:1904507
Synonyms: positive regulation of DNA damage response, telomere maintenance; up regulation of DNA damage response, telomere maintenance; up regulation of telomere maintenance in response to DNA damage; up-regulation of DNA damage response, telomere maintenance; up-regulation of telomere maintenance in response to DNA damage; upregulation of DNA damage response, telomere maintenance
Parent terms: is a positive regulation of telomere maintenance; is a positive regulation of response to stimulus; is a regulation of telomere maintenance in response to DNA damage
Regulates: positively regulates telomere maintenance in response to DNA damage
Aspect: biological process
Evidence codes: IEA electronic annotation

Genes annotated directly: involved in, IEA (10):
- YY1 (YY1 transcription factor)
- ACTR8 (actin related protein 8)
- INO80D (INO80 complex subunit D)
- NFRKB (nuclear factor related to kappaB binding protein)
- ACTL6A (actin like 6A)
- RUVBL1 (RuvB like AAA ATPase 1)
- INO80C (INO80 complex subunit C)
- TFPT (TCF3 fusion partner)
- INO80 (INO80 complex ATPase subunit)
- RUVBL2 (RuvB like AAA ATPase 2)
